Disease: Joubert syndrome 13
Species: Xenopus tropicalis
Database: Alliance of Genome Resources disease annotations
Description: A Joubert syndrome that has material basis in homozygous or compound heterozygous mutation in the TCTN1 gene on chromosome 12q24.
Identifier: DOID:0110982
Synonyms: JBTS13
Parent terms: is a Joubert syndrome
Evidence codes: IEA electronic annotation

Associated genes (1):
- tctn1 (tectonic family member 1): implicated via orthology, IEA based on TCTN1 (Hsa)
